CDKN2A (Homo sapiens): relations recorded in curated interaction databases

CDKN2A interacts with ACLY (IntAct/BioGRID) [PMID 17955473]; ACTA1 (BioGRID) [PMID 22863883]; ACTB (IntAct/BioGRID) [PMID 17955473]; ACTBL2 (BioGRID) [PMID 22863883]; ACTG1 (IntAct/BioGRID) [PMID 17955473, 22863883]; ACTN4 (IntAct/BioGRID) [PMID 17955473]; ACTR3B (IntAct) [PMID 17353931]; ADK (IntAct) [PMID 34591642]; AHNAK (HPRD) [PMID 16582619]; AK2 (BioGRID) [PMID 24981860]; AKAP11 (IntAct) [PMID 34591642]; AKT1 (BioGRID) [PMID 28205554]; ALDOB (IntAct/BioGRID) [PMID 24412244]; ALDOC (IntAct) [PMID 34591642]; ANAPC15 (IntAct/BioGRID) [PMID 27229929]; ANGPTL4 (IntAct/BioGRID) [PMID 25640309]; ANKRA2 (IntAct/BioGRID) [PMID 27229929]; ANKRD12 (HPRD) [PMID 16582619]; ANXA3 (IntAct) [PMID 34591642]; AOPEP (IntAct/BioGRID) [PMID 24412244]; AR (BioGRID) [PMID 23449888]; ARFIP2 (BioGRID) [PMID 11792819]; ARGLU1 (BioGRID) [PMID 35271311]; ARHGAP25 (IntAct/BioGRID) [PMID 32203420]; ARHGEF6 (IntAct/BioGRID) [PMID 32203420].
CDKN2A interacts with ARNT (BioGRID) [PMID 28205554]; ASPRV1 (IntAct/BioGRID) [PMID 27229929]; ATF2 (BIND) [PMID 15546613]; ATG5 (IntAct) [PMID 17353931]; ATR (BioGRID) [PMID 15775976]; AURKA (IntAct/BioGRID) [PMID 17353931]; AURKB (IntAct/BioGRID) [PMID 29568061, 31586073]; AZIN1 (IntAct/BioGRID) [PMID 27229929]; BAAT (IntAct/BioGRID) [PMID 24412244]; BACH1 (BioGRID) [PMID 22348305]; BAG6 (IntAct/BioGRID) [PMID 26496610]; BAP1 (BioGRID) [PMID 34591877]; BCL2L1 (BioGRID) [PMID 19049976]; BECN1 (BioGRID) [PMID 19049976, 28205554]; BIRC3 (BioGRID) [PMID 30948266]; BRCA1 (BioGRID) [PMID 18703154]; BRK1 (BioGRID) [PMID 22863883]; BRPF3 (BioGRID) [PMID 31753913]; C1QBP (IntAct/BioGRID) [PMID 17486078, 19049976]; CANX (IntAct/BioGRID) [PMID 29568061]; CASC3 (IntAct/BioGRID) [PMID 25640309]; CCDC180 (IntAct/BioGRID) [PMID 24412244]; CCDC183 (HPRD) [PMID 16582619]; CCND1 (IntAct/BioGRID) [PMID 10580009, 17420273, 24855949, 26496610, 28042499]; CCND2 (BioGRID) [PMID 11900540, 15065884, 28205554].
CDKN2A interacts with CCNDBP1 (IntAct/BioGRID) [PMID 27229929]; CCNE1 (BioGRID) [PMID 28205554]; CCNF (BioGRID) [PMID 33729478, 36114006]; CCNG1 (BioGRID/HPRD) [PMID 12556559]; CD44 (BioGRID) [PMID 28205554]; CDC14B (IntAct/BioGRID) [PMID 24412244]; CDC37 (BioGRID) [PMID 24981860]; CDC42 (BioGRID) [PMID 31478661, 31871319]; CDC45 (BIND/IntAct/BioGRID/HPRD) [PMID 15232106]; CDC5L (BIND/BioGRID/HPRD) [PMID 15232106]; CDC6 (BIND/IntAct/BioGRID) [PMID 15232106]; CDC7 (BIND/IntAct/BioGRID) [PMID 15232106]; CDK11A (IntAct/BioGRID) [PMID 23602568]; CDK4 (BIND/IntAct/DIP/BioGRID/HPRD) [PMID 8259215, 8805225, 9228064, 9482104, 9529249, 10022865 and 27 more]; CDK5RAP3 (BioGRID) [PMID 16173922, 23028987, 28027003]; CDK6 (BIND/IntAct/DIP/BioGRID/HPRD) [PMID 8805225, 9380698, 9482104, 9751050, 10022865, 10491434 and 14 more]; CDKN1C (BioGRID) [PMID 20106982]; CDKN2AIP (DIP/BioGRID/HPRD) [PMID 12154087, 12581788, 17460193]; CDKN2B (BioGRID) [PMID 24981860, 28205554]; CDKN2C (BioGRID/HPRD) [PMID 8259215, 24981860]; CDKN2D (BioGRID) [PMID 24981860]; CENPA (IntAct/BioGRID) [PMID 27229929]; CFAP97 (IntAct/BioGRID) [PMID 26496610]; CIAPIN1 (IntAct) [PMID 34591642]; CIT (BioGRID) [PMID 31586073].
CDKN2A interacts with CLEC16A (BioGRID) [PMID 36538041]; CLK2 (BioGRID) [PMID 23602568]; CLUAP1 (BioGRID) [PMID 29615496]; CMPK1 (IntAct) [PMID 34591642]; COMMD1 (BioGRID) [PMID 18305112]; COPS5 (IntAct/BioGRID) [PMID 21145461]; COPS6 (BioGRID) [PMID 31565481]; CPNE1 (IntAct) [PMID 34591642]; CRELD2 (IntAct/BioGRID) [PMID 21988832]; CSTF2 (BioGRID) [PMID 22863883]; CTBP2 (BioGRID) [PMID 16508011]; CTSV (IntAct/BioGRID) [PMID 24412244]; CUL1 (BioGRID) [PMID 34237211]; CUL2 (IntAct/BioGRID) [PMID 21145461, 33504946, 35468939]; CUL3 (BioGRID) [PMID 33504946]; CWF19L2 (BioGRID) [PMID 35271311]; CYLC2 (IntAct/BioGRID) [PMID 24412244]; DAXX (IntAct/BioGRID) [PMID 18583933]; DEAF1 (IntAct/BioGRID) [PMID 21988832]; DGCR8 (BioGRID) [PMID 24778252]; DIDO1 (IntAct) [PMID 34591642]; DOT1L (BioGRID) [PMID 35850772]; DYRK1B (IntAct/BioGRID) [PMID 23602568]; E2F1 (BIND/IntAct/DIP/BioGRID) [PMID 11314038, 11799067, 12082609, 16135794, 20106982, 34591642]; E2F4 (BIND) [PMID 11799067, 15525513, 15782160].
CDKN2A interacts with E4F1 (BioGRID/HPRD) [PMID 12446718]; ECT2 (BioGRID) [PMID 31586073]; EEF2 (IntAct/BioGRID) [PMID 17955473]; EFHC2 (IntAct/BioGRID) [PMID 27229929]; EGLN3 (BioGRID) [PMID 26972000]; EGR1 (IntAct/BioGRID/HPRD) [PMID 19057511]; EIF1B (IntAct) [PMID 17353931]; EIF2A (IntAct) [PMID 34591642]; ELOB (BioGRID) [PMID 33504946]; EP300 (BioGRID) [PMID 30110629]; EPB41 (IntAct) [PMID 17353931]; EPHA1 (IntAct/BioGRID) [PMID 35384245]; EPHA2 (BioGRID) [PMID 28205554]; EPHA3 (IntAct/BioGRID) [PMID 17955473]; ERBB3 (BioGRID) [PMID 22261253]; ERGIC1 (BioGRID) [PMID 34079125]; EXOC2 (IntAct/BioGRID) [PMID 27229929]; FARP1 (IntAct) [PMID 34591642]; FBL (IntAct/BioGRID) [PMID 29568061]; FGFR4 (BioGRID) [PMID 28205554]; FHIP1A (IntAct) [PMID 34882091]; FKBP2 (BioGRID) [PMID 12606707]; FN1 (BioGRID) [PMID 21988832]; FNBP1L (IntAct) [PMID 34591642]; FOLR1 (BioGRID) [PMID 34185411].
CDKN2A interacts with FRAT2 (IntAct/BioGRID) [PMID 24412244]; FTSJ1 (IntAct) [PMID 17353931]; FZR1 (BioGRID) [PMID 28205554, 33306668]; GALNT12 (IntAct/BioGRID) [PMID 24412244]; GAPDH (IntAct/BioGRID) [PMID 17955473]; GGA1 (BioGRID) [PMID 11792819]; GGA3 (BioGRID) [PMID 21517092]; GLIS1 (BioGRID) [PMID 28205554]; GLIS2 (BioGRID) [PMID 28205554]; GMNN (BIND/IntAct/BioGRID/HPRD) [PMID 15232106, 27229929]; GNL3 (BioGRID) [PMID 24769896]; GOT1 (IntAct) [PMID 34591642]; GSDME (IntAct) [PMID 34591642]; GTF2F1 (IntAct) [PMID 34591642]; H2BC26 (BioGRID) [PMID 21846774]; HDAC1 (BioGRID) [PMID 21846774]; HDLBP (BioGRID) [PMID 36244648]; HGF (BioGRID) [PMID 28205554]; HIF1A (BIND/BioGRID/HPRD) [PMID 11382768, 28205554]; HIPK4 (IntAct/BioGRID) [PMID 23602568]; HLA-B (IntAct) [PMID 17353931]; HLA-DOB (IntAct/BioGRID) [PMID 27229929]; HNRNPA2B1 (IntAct/BioGRID) [PMID 17955473]; HNRNPC (IntAct/BioGRID) [PMID 17955473]; HNRNPH1 (BioGRID) [PMID 26760575].
CDKN2A interacts with HNRNPU (IntAct/BioGRID) [PMID 21988832]; HRAS (IntAct/BioGRID) [PMID 24412244]; HSP90AA1 (IntAct/BioGRID) [PMID 17955473]; HSP90AB1 (IntAct/BioGRID) [PMID 17955473]; HSPA4 (IntAct/BioGRID) [PMID 17955473]; HSPA8 (IntAct/BioGRID) [PMID 17955473]; HSPA9 (IntAct/BioGRID) [PMID 17955473, 19049976]; HUWE1 (BIND/IntAct/BioGRID/HPRD) [PMID 15989956, 22561347, 26212014, 26496610, 28193319]; IKBKB (BioGRID) [PMID 20152798]; IKBKE (IntAct) [PMID 17353931]; IMPDH1 (BioGRID) [PMID 33961781]; ING1 (BioGRID) [PMID 19085961]; ING4 (BioGRID) [PMID 18775696]; IQGAP1 (IntAct/BioGRID) [PMID 26496610]; IRF7 (BioGRID) [PMID 35792897]; ISG15 (BioGRID) [PMID 34599178]; ISOC2 (BioGRID) [PMID 17658461]; JUN (BIND) [PMID 15546613]; KAT2B (BioGRID) [PMID 28042499]; KAT5 (BioGRID) [PMID 16705183]; KATNIP (IntAct) [PMID 26714646]; KIF14 (BioGRID) [PMID 31586073]; KLHDC3 (BioGRID) [PMID 35468939]; LATS2 (BioGRID) [PMID 28205554]; LGALS4 (BioGRID) [PMID 7604013].
CDKN2A interacts with LMBR1L (BioGRID) [PMID 31073040]; LMNA (IntAct/BioGRID) [PMID 29568061]; LRRK2 (IntAct/BioGRID) [PMID 31046837]; LSM8 (BioGRID) [PMID 22863883]; LTA4H (IntAct) [PMID 34591642]; MAF1 (IntAct/BioGRID) [PMID 27229929]; MAFB (BioGRID) [PMID 31822558]; MAP2K1 (IntAct/BioGRID) [PMID 24412244]; MAP2K5 (BioGRID) [PMID 28205554]; MAP3K5 (BioGRID) [PMID 28205554]; MAPK1 (BioGRID) [PMID 24981860]; MAPK10 (BIND/BioGRID) [PMID 16007099]; MAPK14 (BioGRID) [PMID 28205554]; MAPK3 (BioGRID) [PMID 24412244]; MAPK6 (IntAct/BioGRID) [PMID 26972000]; MAPK8 (BIND/BioGRID) [PMID 16007099]; MAPKAPK3 (IntAct) [PMID 24412244]; MCC (IntAct) [PMID 17353931]; MCM10 (BIND/IntAct/BioGRID/HPRD) [PMID 15232106]; MCM2 (BIND/IntAct/BioGRID/HPRD) [PMID 15232106]; MCM5 (BIND/IntAct/BioGRID/HPRD) [PMID 15232106]; MCM6 (IntAct/BioGRID) [PMID 17955473]; MDM2 (BIND/IntAct/DIP/BioGRID/HPRD) [PMID 9529248, 9529249, 9653180, 9724636, 10801444, 10822382 and 32 more]; MDM4 (BioGRID) [PMID 11297540, 28205554]; MECP2 (BIND) [PMID 14633992].
CDKN2A interacts with MEN1 (BioGRID) [PMID 35850772]; METTL14 (IntAct/BioGRID) [PMID 29507755, 36597993]; METTL3 (IntAct/BioGRID) [PMID 29507755]; MIS12 (IntAct/BioGRID) [PMID 26496610]; MMRN1 (IntAct/BioGRID) [PMID 17955473]; MOV10 (BioGRID) [PMID 22658674]; MTA1 (IntAct/DIP) [PMID 21555589]; MTR (IntAct/BioGRID) [PMID 17955473]; MYC (BIND/BioGRID/HPRD) [PMID 15361884, 16410719, 17289033, 20308430, 23277542, 28205554 and 1 more]; MYCN (IntAct/BioGRID) [PMID 17289033]; MYL12A (IntAct/BioGRID) [PMID 17955473]; MYO1C (IntAct/BioGRID) [PMID 26496610]; NAT2 (IntAct/BioGRID) [PMID 25640309]; NBR1 (BioGRID) [PMID 33545068]; NCKAP1 (BioGRID) [PMID 22863883]; NCL (BioGRID/HPRD) [PMID 14636574, 16582619]; NCOR1 (BIND) [PMID 15729358]; NCOR2 (BIND) [PMID 15729358]; NHERF1 (IntAct) [PMID 34591642]; NMI (BioGRID) [PMID 23034180]; NOP53 (BioGRID) [PMID 27323397]; NPM1 (IntAct/DIP/BioGRID) [PMID 14636574, 15989956, 16679321, 16957780, 18259216, 20308430 and 5 more]; NR2C2 (BioGRID) [PMID 30463901]; NSD3 (IntAct/BioGRID) [PMID 25640309]; NXF1 (BioGRID) [PMID 22658674].
CDKN2A interacts with OPTN (BioGRID) [PMID 33545068]; ORC4 (BIND/IntAct/BioGRID/HPRD) [PMID 15232106]; ORC5 (IntAct) [PMID 15232106]; OTUB1 (IntAct) [PMID 26752685]; OTUD1 (BioGRID) [PMID 36357400]; PA2G4 (BioGRID) [PMID 19946338]; PANX1 (BioGRID) [PMID 34079125]; PCNA (IntAct/BioGRID) [PMID 17955473]; PDCD6 (IntAct/BioGRID) [PMID 17955473]; PDGFRA (BioGRID) [PMID 28205554]; PEX3 (BioGRID) [PMID 34079125]; PFDN4 (IntAct) [PMID 34591642]; PIAS2 (BIND/BioGRID) [PMID 15580267, 20308430]; PIBF1 (HPRD) [PMID 12154087]; PLEKHA4 (BioGRID) [PMID 31091453]; PML (IntAct/BioGRID) [PMID 12740913, 26578773]; POLR2A (BIND) [PMID 15899964]; PPP1CB (IntAct/BioGRID) [PMID 17274640]; PPP1CC (IntAct/BioGRID) [PMID 17274640]; PPP1R9B (BIND/BioGRID/HPRD) [PMID 11278317]; PRAME (BioGRID) [PMID 33504946]; PRC1 (BioGRID) [PMID 31586073]; PRKCA (IntAct/BioGRID) [PMID 21988832]; PRKN (BioGRID) [PMID 35256949]; PSEN1 (IntAct/BioGRID) [PMID 25959826].
CDKN2A interacts with PSMC3 (BIND/BioGRID/HPRD) [PMID 14665636, 17334400]; PSME3 (BioGRID) [PMID 17588519, 31565481]; PTP4A3 (IntAct/BioGRID) [PMID 27229929]; RAB5A (IntAct/BioGRID) [PMID 29568061]; RAC2 (BioGRID) [PMID 31871319]; RAC3 (BioGRID) [PMID 31871319]; RAF1 (BioGRID) [PMID 28205554]; RAN (IntAct) [PMID 24855949]; RANBP9 (BioGRID) [PMID 35833506]; RAP1GDS1 (BioGRID) [PMID 35271311]; RARA (BioGRID) [PMID 14636574, 15989956, 16679321, 18259216, 20308430, 22561347 and 3 more]; RASA1 (IntAct/BioGRID) [PMID 24412244]; RASSF1 (BioGRID) [PMID 28205554]; RBL2 (BIND) [PMID 15525513]; RBM26 (IntAct/BioGRID) [PMID 27229929]; RBX1 (BioGRID) [PMID 33504946]; RC3H1 (BioGRID) [PMID 30209976]; RELA (BioGRID) [PMID 25331947]; RHOA (BioGRID) [PMID 31871319]; RHOB (BioGRID) [PMID 31871319]; RHOBTB1 (BioGRID) [PMID 31871319]; RHOBTB2 (BioGRID) [PMID 31871319]; RHOD (BioGRID) [PMID 31871319]; RHOF (BioGRID) [PMID 31871319]; RHOG (BioGRID) [PMID 31871319].
CDKN2A interacts with RHOH (BioGRID) [PMID 31871319]; RHOJ (BioGRID) [PMID 31871319]; RHOV (BioGRID) [PMID 31871319]; RIN2 (IntAct/BioGRID) [PMID 17955473]; RIN3 (BioGRID) [PMID 32552912]; RND2 (BioGRID) [PMID 31871319]; RNF2 (BioGRID) [PMID 22910419]; ROR1 (IntAct/BioGRID) [PMID 35384245]; RPL11 (BioGRID) [PMID 14612427, 22467867]; RPP38 (BioGRID) [PMID 22863883]; RPS27A (DIP) [PMID 20208519, 23851489]; RPS7 (HPRD) [PMID 16582619]; RRP1B (IntAct) [PMID 20926688]; RSRC1 (BioGRID) [PMID 35271311]; RUVBL2 (IntAct/BioGRID) [PMID 17955473]; SAMD9 (IntAct) [PMID 34591642]; SAP25 (BioGRID) [PMID 16449650]; SEC61B (IntAct/BioGRID) [PMID 24412244]; SENP3 (BioGRID) [PMID 18948745]; SERTAD1 (BioGRID/HPRD) [PMID 10580009, 15065884]; SFRP4 (IntAct/BioGRID) [PMID 24412244]; SIVA1 (BioGRID) [PMID 23462994]; SIX2 (IntAct/BioGRID) [PMID 27229929]; SLC4A1 (IntAct/BioGRID/HPRD) [PMID 15811326]; SMARCA4 (BioGRID) [PMID 19149898].
CDKN2A interacts with SNRPA (IntAct/BioGRID) [PMID 17955473]; SNRPB (IntAct/BioGRID) [PMID 17955473]; SOX3 (BioGRID) [PMID 28205554]; SOX4 (BioGRID) [PMID 28205554]; SP1 (IntAct/DIP/BioGRID) [PMID 21555589]; SPRTN (BioGRID) [PMID 33567341]; SRPK2 (IntAct/BioGRID) [PMID 32707033]; SRSF6 (BioGRID) [PMID 35271311]; STK11 (BioGRID) [PMID 28205554]; SUB1 (BioGRID) [PMID 35271311]; SUMO2 (IntAct) [PMID 18259216]; SUPT16H (BioGRID) [PMID 35271311]; TAF1 (BIND/BioGRID) [PMID 15899964, 31753913]; TBRG1 (HPRD) [PMID 16582619]; TDRD7 (IntAct/BioGRID) [PMID 21988832]; TEAD2 (BioGRID) [PMID 28205554]; TERT (BioGRID) [PMID 28205554]; TFDP1 (BioGRID) [PMID 16135794]; TGFB1 (IntAct/BioGRID) [PMID 24412244]; TMEFF1 (IntAct/BioGRID) [PMID 24412244]; TMOD1 (IntAct/BioGRID) [PMID 24412244]; TOP1 (BioGRID) [PMID 12673200, 15361825, 18004878]; TP53 (IntAct/DIP/BioGRID) [PMID 9529249, 9653180, 9724636, 12446718, 12640129, 12740913 and 8 more]; TP63 (BioGRID) [PMID 15367673]; TPI1 (HPRD) [PMID 16582619].
CDKN2A interacts with TPT1 (BioGRID) [PMID 28846114]; TRADD (BioGRID) [PMID 22561347]; TRDN (HPRD) [PMID 15232106]; TRIM28 (BioGRID) [PMID 26055329]; TRIP12 (IntAct/DIP/BioGRID) [PMID 20208519, 22561347, 23034180, 24769896, 27323397]; TSC1 (BioGRID) [PMID 28205554]; TTF1 (BioGRID) [PMID 22383580]; TUBA1A (IntAct/BioGRID) [PMID 17955473]; TUBA1C (IntAct/BioGRID) [PMID 17955473]; TUBB (IntAct/BioGRID) [PMID 17955473, 20360068]; TUBB4B (IntAct/BioGRID) [PMID 17955473]; TUBG1 (IntAct/BioGRID) [PMID 29568061]; UBA52 (DIP) [PMID 20208519, 23851489]; UBB (DIP) [PMID 20208519, 23851489]; UBC (IntAct/DIP/BioGRID) [PMID 20208519, 23851489, 28190767]; UBE2A (DIP/BioGRID/HPRD) [PMID 12640129]; UBE2I (BioGRID) [PMID 15876874, 25691462, 26578773]; UBE2S (BioGRID) [PMID 35637955]; UBE4B (IntAct/BioGRID) [PMID 17955473]; UBL7 (IntAct/BioGRID) [PMID 27229929]; UCHL1 (BioGRID) [PMID 20395212]; USP26 (IntAct/BioGRID) [PMID 17955473]; VAMP1 (IntAct/BioGRID) [PMID 27229929]; VCP (BioGRID) [PMID 29540532]; VHL (IntAct/BioGRID) [PMID 7604013, 17353931, 21942715, 26211615].
CDKN2A interacts with WRN (BIND/BioGRID/HPRD) [PMID 15355988]; YWHAB (IntAct/BioGRID) [PMID 36931259]; YWHAE (IntAct/BioGRID) [PMID 23472066, 36931259]; YWHAG (IntAct/BioGRID) [PMID 36931259]; YWHAH (IntAct/BioGRID) [PMID 36931259]; YWHAQ (IntAct/BioGRID) [PMID 36931259]; YY1 (BIND/BioGRID) [PMID 15210108]; ZBTB17 (BioGRID) [PMID 19901969]; ZBTB38 (BioGRID) [PMID 29490077]; ZC3H18 (BioGRID) [PMID 29298432]; ZDHHC5 (IntAct) [PMID 31402609]; ZFP91 (HPRD) [PMID 16582619]; ZGRF1 (IntAct/BioGRID) [PMID 27229929]; ZNF227 (HPRD) [PMID 16582619]; ZNF410 (HPRD) [PMID 12370286]; ZNF420 (IntAct/BioGRID) [PMID 20713054, 25691462]; ZNF687 (IntAct/BioGRID) [PMID 27229929]; ZUP1 (IntAct/BioGRID) [PMID 27229929].
CDKN2A is in a complex with CCND2 (CORUM) [PMID 7739547]; CDK4 (CORUM) [PMID 7739547]; HUWE1 (CORUM) [PMID 15989956]; NPM1 (CORUM) [PMID 15989956].